# Absent ossification of calvaria

Organism: Homo sapiens
Source: Human Phenotype Ontology gene annotations

Acalvaria is an extremely rare congenital malformation characterized by an absence of flat bones of skull, dura mater, and associated muscles in the presence of normal cranial contents and facial bones.

Genes with this phenotype in their diseases (3):
- CHUK (component of inhibitor of nuclear factor kappa B kinase complex): cocoon syndrome (OMIM:613630, 2/2)
- COL1A2 (collagen type I alpha 2 chain): osteogenesis imperfecta type 2 (OMIM:166210, 1/1)
- COL1A1 (collagen type I alpha 1 chain): osteogenesis imperfecta type 2 (OMIM:166210, 1/1)

Identifier: HP:0005623
Synonyms: Absent bone maturation of skullcap; Absent ossification of skull vault; Acalvaria
Parent terms: is a Decreased calvarial ossification
